Organism: Homo sapiens
Source: Probes & Drugs

Targets (4):
- CTSB (cathepsin B): biochemical pActivity 4.55
- REP: inhibitor; covalent; biochemical pActivity 7.24
- CTSS (cathepsin S): biochemical pActivity 6.16
- CTSL (cathepsin L): biochemical pActivity 5.84

Compound: PD194364
